Uropsilus gracilis: curated Gene Ontology annotations
Source: UniProt-GOA
Evidence codes: ISS sequence or structural similarity

mitochondrial inner membrane (cellular component, GO:0005743)
- MT-CYB (Cytochrome b): located in, ISS
